Therapeutic Target Database, clinical trial target

Drugs by highest clinical status
Phase 1/2: NT219

Function: When phosphorylated by the insulin receptor binds specifically to various cellular proteins containing SH2 domains such as phosphatidylinositol 3-kinase p85 subunit or GRB2. Activates phosphatidylinositol 3-kinase when bound to the regulatory p85 subunit. May mediate the control of various cellular processes by insulin.
Synonyms: Insulin receptor substrate 1; IRS-1
Gene: IRS1
Target: Insulin receptor substrate-1 (IRS1)
